GO term: regulation of modification of postsynaptic actin cytoskeleton
Species: Homo sapiens
Database: Gene Ontology annotations
Description: Any process that modulates the frequency, rate or extent of modification of postsynaptic actin cytoskeleton.
Identifier: GO:1905274
Synonyms: regulation of postsynaptic actin cytoskeleton remodelling
Parent terms: is a regulation of modification of postsynaptic structure
Regulates: regulates modification of postsynaptic actin cytoskeleton
Aspect: biological process
Evidence codes: IDA direct assay; IEA electronic annotation; IMP mutant phenotype

Genes annotated directly (1):
- RHOA (ras homolog family member A): involved in, IDA (occurs in glutamatergic synapse; occurs in hippocampal formation) PMID:21423166; IMP (occurs in glutamatergic synapse; occurs in hippocampal formation) PMID:21423166

Genes annotated directly: involved in, IEA (6):
- CYFIP1 (cytoplasmic FMR1 interacting protein 1)
- CTTNBP2 (cortactin binding protein 2)
- AMOT (angiomotin)
- PRMT8 (protein arginine methyltransferase 8)
- BAIAP2 (BAR/IMD domain containing adaptor protein 2)
- ITSN1 (intersectin 1)
